Compounds and their targets, Probes & Drugs
Organism: Homo sapiens

Piperidinyl triazole derivative 2: PRCP (biochemical pActivity 10.46)
Proline amide derivative 1: PRCP (biochemical pActivity 4.37; cellular pActivity 4.47)
Benzodihydroisofuran derivative 3: PRCP (biochemical pActivity 8.38)
Cyclopentane carboxamide derivative 1: PRCP (biochemical pActivity 9.1)
Imidazole derivative 8: PRCP (biochemical pActivity 9.15)
Benzodihydroisofuran derivative 1: PRCP (biochemical pActivity 9.27)
Piperidinyl triazole derivative 3: PRCP (biochemical pActivity 9.29)
Pyrrolidine carboxamide derivative 2: PRCP (biochemical pActivity 9.3)
Benzodihydroisofuran derivative 2: PRCP (biochemical pActivity 9.31)
Piperidinyl triazole derivative 4: PRCP (biochemical pActivity 9.51)
Cyclohexane carboxamide derivative 2: PRCP (biochemical pActivity 9.74)
Pyrrole-2-carboxaldehyde: PRDF (biochemical pActivity 5.24)
MRK-740: PRDM9 (inhibitor; biochemical pActivity 7.08; cellular pActivity 4.6); PRDM7 (biochemical pActivity 4.35)
Conoidin A: PRDX1 (biochemical pActivity 4.83)
PRDX1-IN-3: PRDX1 (biochemical pActivity 6.31)
PRDX1-IN-1: PRDX1 (biochemical pActivity 6.79)
motexafin gadolinium: PRDX5 (modulator)
SALINOSPORAMIDE B: PRE2 (covalent; biochemical pActivity 6.89)
PD193572: PRE2 (inhibitor; covalent)
PD193574: PRE2 (inhibitor; covalent)
PD193604: PRE2 (inhibitor; covalent)
PD193611: PRE2 (inhibitor; covalent)
PD194070: PRE2 (inhibitor; covalent)
PD194110: PRE2 (inhibitor; covalent)
PD194874: PRE2 (inhibitor; covalent)
PD194901: PRE2 (inhibitor; covalent)
PD195347: PRE2 (inhibitor; covalent)
PD195457: PRE2 (inhibitor; covalent)
PD193531: PRE2 (inhibitor; covalent); LON_2 (inhibitor; covalent)
PD193720: PRE2 (inhibitor; covalent); PRE3 (inhibitor; covalent)
PD194781: PRE2 (inhibitor; covalent); PRE3 (inhibitor; covalent)
PD194783: PRE2 (inhibitor; covalent); PRE3 (inhibitor; covalent)
PD194791: PRE2 (inhibitor; covalent); PRE3 (inhibitor; covalent)
PD194797: PRE2 (inhibitor; covalent); PRE3 (inhibitor; covalent)
PD193801: PRE2 (inhibitor; covalent); PRE3 (inhibitor; covalent); PUP1 (inhibitor; covalent)
PD194068: PRE2 (inhibitor; covalent); PSMB8 (inhibitor; covalent); PSMB5 (inhibitor; covalent)
PD193474: PRE2 (inhibitor; covalent); PUP1 (inhibitor; covalent)
PD194911: PRE2 (inhibitor; covalent); PUP1 (inhibitor; covalent)
PD193982: PRE2 (inhibitor; covalent); PUP1 (inhibitor; covalent); PRE3 (inhibitor; covalent)
PD194476: PRE2 (inhibitor; covalent); PUP1 (inhibitor; covalent); PRE3 (inhibitor; covalent)
